# Trpc3

Organism: Mus musculus
Source: miEAA, miRTarBase mature

microRNAs (2):
mmu-miR-26a-5p mmu-miR-451a
